integrin alphaL-beta2 complex
Mus musculus, Gene Ontology annotations

An integrin complex that comprises one alphaL subunit and one beta2 subunit.

Identifier: GO:0034687
Synonyms: alphaL-beta2 integrin complex
Parent terms: is a integrin complex
Aspect: cellular component
Evidence codes: IBA biological aspect of ancestor; IEA electronic annotation; ISO sequence orthology

Genes annotated directly (3):
- Itgb2l (integrin beta 2-like): part of, ISO
- Itgal (integrin alpha L): part of, IBA; IEA; ISO
- Itgb2 (integrin beta 2): part of, ISO
